Bacterial DNA gyrase B (Bact gyrB)
Therapeutic Target Database, clinical trial target

Gene: Bact gyrB
Synonyms: gyrB; DNA gyrase subunit B
Class: ATP-hydrolyzing DNA topoisomerase
EC number: EC 5.6.2.3
Function: DNA gyrase negatively supercoils closed circular double- stranded DNA in an ATP-dependent manner and also catalyzes the interconversion of other topological isomers of double-stranded DNA rings, including catenanes and knotted rings.

Drugs by highest clinical status
Phase 1/2: SPR720
Investigative: BAY 50-7952 (inhibitor); Coumermycin (inhibitor)
